Organism: Homo sapiens
Source: Harmonizome dataset GO Biological Process Annotations 2015
Set type: biological process

Genes (39):
- ABL1 (ABL proto-oncogene 1, non-receptor tyrosine kinase)
- ABL2 (ABL proto-oncogene 2, non-receptor tyrosine kinase)
- BLK (BLK proto-oncogene, Src family tyrosine kinase)
- BMX (BMX non-receptor tyrosine kinase)
- BTK (Bruton tyrosine kinase)
- CSK (C-terminal Src kinase)
- DDR1 (discoidin domain receptor tyrosine kinase 1)
- FER (FER tyrosine kinase)
- FES (FES proto-oncogene, tyrosine kinase)
- FGR (FGR proto-oncogene, Src family tyrosine kinase)
- FRK (fyn related Src family tyrosine kinase)
- FYN (FYN proto-oncogene, Src family tyrosine kinase)
- HCK (HCK proto-oncogene, Src family tyrosine kinase)
- IGF1R (insulin like growth factor 1 receptor)
- INSR (insulin receptor)
- ITK (IL2 inducible T cell kinase)
- JAK1 (Janus kinase 1)
- JAK2 (Janus kinase 2)
- JAK3 (Janus kinase 3)
- KDR (kinase insert domain receptor)
- LCK (LCK proto-oncogene, Src family tyrosine kinase)
- LMTK1 (lemur tail kinase 1)
- LYN (LYN proto-oncogene, Src family tyrosine kinase)
- MAPK3 (mitogen-activated protein kinase 3)
- MATK (megakaryocyte-associated tyrosine kinase)
- PTK2 (protein tyrosine kinase 2)
- PTK2B (protein tyrosine kinase 2 beta)
- PTK6 (protein tyrosine kinase 6)
- SRC (SRC proto-oncogene, non-receptor tyrosine kinase)
- SRMS (src-related kinase lacking C-terminal regulatory tyrosine and N-terminal myristylation sites)
- STYK1 (STY kinase 1)
- SYK (spleen associated tyrosine kinase)
- TEC (tec protein tyrosine kinase)
- TNK1 (tyrosine kinase non receptor 1)
- TNK2 (tyrosine kinase non receptor 2)
- TXK (TXK tyrosine kinase)
- TYK2 (tyrosine kinase 2)
- YES1 (YES proto-oncogene 1, Src family tyrosine kinase)
- ZAP70 (zeta chain of T cell receptor associated protein kinase 70)

Set: peptidyl-tyrosine autophosphorylation
The phosphorylation by a protein of one or more of its own tyrosine amino acid residues, or a tyrosine residue on an identical protein. (Gene Ontology, GO_0038083)
Link: http://amigo.geneontology.org/amigo/term/GO:0038083
